# purine nucleotide binding

Organism: Candida parapsilosis CDC317
Source: Gene Ontology annotations
Aspect: molecular function
Further genes annotated only to more specific terms: 507
Evidence codes: IEA electronic annotation

Binding to a purine nucleotide, a compound consisting of a purine nucleoside esterified with (ortho)phosphate.

Genes annotated directly (1):
- PCK1 (phosphoenolpyruvate carboxykinase): enables, IEA

Identifier: GO:0017076
Parent terms: is a nucleotide binding
Child terms with annotated genes: guanyl nucleotide binding (66); adenyl nucleotide binding (445); purine ribonucleotide binding (462)
